# catalytic activity

Organism: Dictyostelium discoideum
Source: Gene Ontology annotations
Aspect: molecular function
Further genes annotated only to more specific terms: 3451
Evidence codes: IEA electronic annotation

Catalysis of a biochemical reaction at physiological temperatures. In biologically catalyzed reactions, the reactants are known as substrates, and the catalysts are naturally occurring macromolecular substances known as enzymes. Enzymes possess specific binding sites for substrates, and are usually composed wholly or largely of protein, but RNA that has catalytic activity (ribozyme) is often also regarded as enzymatic.

Genes annotated directly: enables, IEA (159):
oplah, DDB_G0270806, DDB_G0267780, rabggtb, DDB_G0288757, pldC, mdhB, bcaA, DDB_G0273017, rcl1, exo1, DDB_G0284687, DDB_G0281357, tpsB, hmgL, apeA, pldB, dhkH, odc, mai, ilvB, DDB_G0290229, DDB_G0276431, DDB_G0271088, DDB_G0277763,
auh, DDB_G0285991, glgB, mgmt, DDB_G0282715, purB, tat, scsB, DDB_G0273787, DDB_G0273879, DDB_G0273081, DDB_G0291958, polA, fumH, scsC, DDB_G0280831, DDB_G0291964, desA, DDB_G0273327, pldY, guaB, ipi, DDB_G0287563, pkiA, athl1,
DDB_G0268608, DDB_G0270070, DDB_G0281455, clybl, elp3, DDB_G0288779, DDB_G0289439, DDB_G0280465, DDB_G0278817, echs1, DDB_G0275947, DDB_G0291688, mocs1, DDB_G0283121, purN, tpsC, DDB_G0289461, agps, spsA, DDB_G0284701, DDB_G0270652, DDB_G0288165, DDB_G0282611, apnB, mocos,
DDB_G0282467, DDB_G0293482, mdhA, ppcdc, tpsA, rio1, ogg1, DDB_G0288017, DDB_G0272839, DDB_G0288465, DDB_G0274257, udpB, DDB_G0289385, DDB_G0292260, DDB_G0293354, ech1, DDB_G0268524, glnA3, fntB, DDB_G0284155, glnA2, fah, gcsA, DDB_G0271084, DDB_G0282759,
fahd2, magA, gpmA, pctA, DDB_G0292402, pldA, DDB_G0275943, rio2, DDB_G0282955, DDB_G0275221, hal, DDB_G0268580, DDB_G0287099, DDB_G0269098, masA, DDB_G0271866, repG, mdhC, udpA, DDB_G0268508, masB, ddcA, panC, DDB_G0276253, DDB_G0280411,
DDB_G0270500, DDB_G0277999, DDB_G0289805, pgs1, DDB_G0275967, aatA, DDB_G0292298, ggps1, DDB_G0269560, grxA, msh1, rtc1, scsA, DDB_G0293350, DDB_G0270886, DDB_G0269726, DDB_G0293864, acly, DDB_G0275953, gatB, DDB_G0269692, pldZ, fahd1, gatA, MYH,
glnA1, DDB_G0285259, DDB_G0287079, DDB_G0290557, DDB_G0293818, ftcd, ddcB, DDB_G0269880, DDB_G0288255

Identifier: GO:0003824
Synonyms: enzyme activity
Parent terms: is a molecular_function
Child terms with annotated genes: cyclase activity (7); oxidoreductase activity (488); transferase activity (1411); hydrolase activity (1401); lyase activity (113); isomerase activity (236); ligase activity (159); demethylase activity (6); peptidoglycan muralytic activity (18); catalytic activity, acting on a protein (1030); catalytic activity, acting on a nucleic acid (611); deacylase activity (35); non-ribosomal peptide synthetase activity (1)
